Organism: Homo sapiens
Source: Harmonizome dataset CCLE Cell Line Gene Mutation Profiles
Set type: cell line
Association: gene-cell line associations by mutation of gene in cell line
Measurement: gene mutation by hybrid capture sequencing

Genes (69):
STRADA, GUCY2C, PRKDC, HIF1A, STK32A, AKAP12, FLI1, TCEA1, ADAM28, RECQL4, RPS6KA5, MAML3, PAX3, CREB3L2, PIK3C2G, CFI, ADGRG4, EPHB6, TGS1, BAX, NOTCH4, DDR2, NCOA3, CXCL12, PRKG1,
CEP43, MYBL2, EPHA5, ILK, MAF, EPHA6, CHD1, NR1H2, SEPTIN9, VEGFC, HNF1A, MAP3K1, TEC, ETV1, TGFB2, EIF4G1, PTK6, FANCL, GCK, FGFR3, FN1, KAT6B, CDK14, LRRC2, NCAM1,
KLK7, PASK, FBN2, FLT3, MSH3, MCM3AP-AS1, CSF1R, NPR1, RUNX1, CAMK2A, ALPK2, AURKC, GRIA3, NLK, ARHGEF12, CLTCL1, RARB, ARHGAP29, TTN

Gene list: MONOMAC6
Human acute monocytic leukemia cell line; established from the peripheral blood of a 64-year-old man with relapsed acute monocytic leukemia (AML FAB M5) in 1985 following myeloid metaplasia. Sister cell line of MONO-MAC-1. (BRENDA Tissue and Enzyme Source Ontology, BTO_0002333)
